# vacuolar transmembrane transport

Organism: Gallus gallus
Source: Gene Ontology annotations
Aspect: biological process
Evidence codes: IBA biological aspect of ancestor; IEA electronic annotation

The process in which a solute is transported from one side of the vacuolar membrane to the other.

Genes annotated directly (2):
- CTNS (cystinosin, lysosomal cystine transporter): involved in, IBA; IEA
- SLC46A3 (solute carrier family 46 member 3): involved in, IBA; IEA

Further genes annotated to more specific terms (9):
- AP3D1 (adaptor related protein complex 3 delta 1 subunit)
- MFSD1 (major facilitator superfamily domain containing 1)
- PQLC2 (PQ loop repeat containing 2)
- SLC15A4 (solute carrier family 15 member 4)
- SLC17A9 (solute carrier family 17 member 9)
- SLC30A2 (solute carrier family 30 member 2)
- SLC30A3 (solute carrier family 30 member 3)
- SLC30A4 (solute carrier family 30 member 4)
- SLC45A1 (solute carrier family 45, member 1)

Identifier: GO:0034486
Synonyms: vacuolar membrane transport
Parent terms: is a transmembrane transport
Child terms with annotated genes: amino acid transmembrane export from vacuole (2); zinc ion import into lysosome (4); purine nucleotide import into lysosome (1); transmembrane transport from lysosomal lumen to cytosol (2)
